Organism: Homo sapiens
Source: ChEA3 tissue library, upper GI
Content: genes co-expressed with the factor in samples of this tissue

Co-expressed genes (300):
SCAND3 UBAP2 CSKMT RABGGTB SIAE BLTP3A TMC5 EIF4A2 HES7 GNL3 SNHG32 CTC1 DKC1 TAF1D RP11-701H24.9 NOP56 CCAR1 DDX39B TMEM107 WBP1 NOP58 RACK1 RANBP1 RPL21 TRO
NPM1P14 ADCY9 FSD2 RPL3 COX7C NDUFS7 ZNF75A RBMX DPP9 RPL23A UBAP2L RPL17 SPPL2B PHB2 C19orf48P EEF1A1P5 GNPTAB NOP53 UST SETP5 TEX101 MAGED4 VMP1 RP11-345J4.3 AAK1
H4C16 FEM1B ZMYM2 KLHL11 FCGR2A KLF13 RPL6P27 HINT3 CDS2 FASTKD4 CCNL1 ADCY3 ADRB2 SRP68 TRIM25 GDF7 HS6ST1P1 FZD4 UBE4B ARHGEF37 AC069368.3 KCNAB1 AC007318.5 MTRNR2L4 SACK1F
SYS1-DBNDD2 TBC1D16 RP11-490H24.5 GATA2 SAP30L H4C5 TPSD1 TPSB2 C2orf42 RP11-162P23.2 MTHFR RP11-540D14.8 ZNF638 EIF4A1 RPL4 LLNLF-173C4.1 POM121B HIPK2 RPS4XP22 MAPK9 CMTM4 ATP5MK FBXW2 TFCP2L1 RP11-347C12.3
ZPR1 RPL7P21 TPSAB1 SHC3 SGK1 RPS10P3 SLC2A3P1 BLTP2 MGAT5 HIGD1A TNFSF13B GFOD1 SMURF2 C22orf23 EDEM1 CH17-385C13.2 ACP2 MTND4LP30 KLHL36 USP31 MRC1 TGFBR1 MAP3K9 RP11-51L5.7 TM2D1
MRPS12 MUS81 ZGPAT TNFRSF10D KLHL2P1 AC009065.1 MAP2K4 NCR3LG1 IPO7P1 EWSR1 SIGLEC1 DNM1P47 EIF4EBP2 RP11-887P2.3 MTND2P28 FRRS1 TPI1P1 PDCD6IPP1 ACTL10 RPL7P9 ZC3H4 TMEM87B RP4-576H24.2 ING5 C12orf57
STAT5B DENND11 MSNP1 C6orf132 C19orf44 FOXO3B NR2C2 PKD1P5 PDXK ACAP3 CASTOR2 RP5-877J2.1 AC010522.1 NAMPTP1 DPY19L1P2 PPP1R16B H2AC4 KLF15 IRF3 RP11-514O12.4 AC009487.6 H3C8 HTT MICOS10-NBL1 SYNE3
MTND4P12 KCNG3 C4B_2 MGAT4B ENO1P4 IGF2R SLC22A23 DNAJB12 NUS1P1 C3 ITGAM PPTC7 GPAT3 AGTR1 SCUBE2 NEDD8-MDP1 CCDC93 RP11-488C13.1 AOX1 SLC43A3 RPS8 TMEM170B HPS6 IL13RA1 MTND5P12
KCNJ2 TATDN2P2 FOXK1 SPATA31H1 CYP2D6 ACOX1 ARRDC2 CSF2RB CAMSAP1 NIF3L1 HRNR H2AC7 CTD-3138B18.4 CLIC4P1 PRMT3 IL6STP1 PTPRJ CTD-2207O23.12 ACP5 CTD-3105H18.16 SDR42E1 FBXO31 H2BC21 TAS1R3 EEF1A1P33
CAMTA2 COX20P1 TCAF1P1 ZNF812P MTRNR2L3 AC090094.1 RP3-468K18.7 CYP2D7 AC003002.4 CLIC3 BBC3 U91328.2 MSRB1 STIMATE ANO2 SPN DNAJC5 ZNF429 ZC3HAV1 RP11-544O24.2 F8 RUBCN SETDB1 RP11-497H16.8 KHDC1
CMA1 CD163 PPP1R14D EEF1A1P6 RAPH1 H2AC11 GOLGA6L17P RLIMP2 PRR14L NOTO TOB1 GCH1 CASZ1 NEK8 ELK4 PKHD1L1 UCK2 DGCR8 CHRDL2 RP11-140L24.4 F13A1 CYP4F11 WBP1L CTD-2207O23.3 GNLY
UQCRFS1P1 IL18R1 H2AC21 TEPSIN RGPD8 ALPK3 DNASE1L1 HNRNPA1P12 AF131216.1 RP11-231C18.3 CH17-64J14.4 EHD3 PIK3R5 AGO2 PODXL CTD-2554C21.1 SRSF5 MGAT3 MTND5P11 LMTK2 TLDC2 AC090498.1 JADE2 ZNF57 EIF4G2

Transcription factor: CDC5L (cell division cycle 5 like)
